Gene set: TG(14:0/22:5(7Z,10Z,13Z,16Z,19Z)/22:4(7Z,10Z,13Z,16Z))
Species: Homo sapiens
Database: Harmonizome dataset HMDB Metabolites of Enzymes
Link: http://www.hmdb.ca/metabolites/HMDB42892
Set type: metabolite
Association: protein-metabolite associations by manual literature curation
Measurement: association by literature curation

Genes (34):
APOE, SLC27A1, PNLIPRP1, CES1, LIPF, DGAT2, PNPLA3, LIPG, CPT1A, DGAT1, APOA5, LIPC, APOB, MTTP, CPT2, CETP, PLB1, LPL, CPT1B, MOGAT1, CD36, PNPLA4, APOC3, LIPE, P4HB,
CEL, APOA1, PNLIPRP2, PNLIP, MGLL, MOGAT3, MOGAT2, LIPA, APOA4
